Compound: LEVALLORPHAN
Species: Homo sapiens
Database: Probes & Drugs

Targets (10):
- ACHE (acetylcholinesterase (Yt blood group)): biochemical pActivity 4.78
- CHRM2 (cholinergic receptor muscarinic 2): biochemical pActivity 5.05
- CHRNA2 (cholinergic receptor nicotinic alpha 2 subunit): antagonist
- DRD3 (dopamine receptor D3): biochemical pActivity 4.63
- HTR1A (5-hydroxytryptamine receptor 1A): biochemical pActivity 4.56
- KCNH2 (potassium voltage-gated channel subfamily H member 2): biochemical pActivity 4.85
- OPRD1 (opioid receptor delta 1): biochemical pActivity 9.12
- OPRK1 (opioid receptor kappa 1): biochemical pActivity 9.12
- OPRM1 (opioid receptor mu 1): biochemical pActivity 9.12
- PTGS1 (prostaglandin-endoperoxide synthase 1): biochemical pActivity 5.07
